Transcription factor: ZNF260 (zinc finger protein 260)
Species: Homo sapiens
Database: ChEA3 tissue library, pancreas
Content: genes co-expressed with the factor in samples of this tissue

Co-expressed genes (300):
PLEKHA8, UBTD2, ZNF286A, SMARCAD1, AGL, FNBP1L, HYCC1, ZMYM4, AGO1, TCF12, AMOT, ZFYVE16, TRIM24, UBFD1, APAF1, PRTG, TET1, GLDC, ZNF852, TDRD7, IPO5P1, ENAH, LRP6, SCYL2, DPY19L3,
TRIM71, ZNF84, MYH10, AGPS, CBX1, LARP4, CAVIN4, GTF2IP4, GRIP1, NR6A1, PABPC4L, PAPOLG, SIKE1, ZSCAN23, ALS2, RAP2A, TMTC3, CCNJ, DCTN5, ZNF322, KDM5B, ZNF45, FLRT2, DCPH1, CRKL,
MSANTD3-TMEFF1, LIN28B, SPAST, CACHD1, IDE, CBX5, ADAMTS19, ADGRL2, C5, YTHDF3, AP3M1, CAPRIN1, ELMOD2, IGF2BP1, TBL1XR1, FBN3, FLRT3, LMBR1, RBBP4, EHHADH, KLHL23, ZNF184, TMTC4, FAT3, WDR48,
PANK3, KLHL7, H3C12, ADH5, SLC30A6, BNIP3P17, CPN1, MAP2K4, SPHKAP, MEX3C, ZNF180, ZNF561, SESN3, ZNF613, ARHGAP42, CTNNB1, ZNF146, EXOC5, POLR3B, PBRM1, LAPTM4B, ZNF253, STAU2, TCAIM, JADE3,
UBE2E1, NONO, PANK1, MSH6, SLC35D1, ENTPD7, GTF2I, NFYA, RPS3AP42, H1-5, AKR1D1, AFF2, CCDC117, UGP2, FAM120B, DIPK2A, CBX2, FBXO38, PAPSS1, LIN28A, FAM184A, ADGRA3, ACVR2B, NRAS, FREM2,
LDAH, LDHB, SELENOP, MTTP, IVNS1ABP, XRCC5, COL4A6, EXOC6B, OCLN, CCDC141, H2AC13, TOP2B, RPS6KC1, KIT, ARL5B, KDM4A, ZNF560, COPB2, GTF2A1, H3C8, C5orf24, OSBPL9, KIAA0753, ZFP62, H2BC10,
NFXL1, B3GLCT, CDH2, RBAK, CAMK2D, IDH1, SEPTIN2, LIN7A, GXYLT1, TLN2, G3BP1, CAND1, SMARCA1, TBL1Y, PLA2G12B, STK26, ACTR3, HNRNPLL, RIC1, ZFP42, SOX11, TEAD1, DCUN1D4, PGAM1P9, ZNF189,
PUM1, GSTCD, ZNF625-ZNF20, H3C7, ZFX, SMAD5, TEAD2, RP2, NUP133, NCBP1, BNIP3P9, DPY19L4, MAN2A1, ARMH4, GUCY1A2, MMP16, ZNF81, CREB1, CDH6, MAP3K7, ZNF740, BMP2K, ATP11B, PRKAB2, PTPN13,
HIF1AN, UBA6, PCDHB5, ZNF614, MED23, H3C13, ZNF627, RP11-415I12.2, OTX2, PRKD1, ASCC3, GPAM, INTS7, PTPRG, STK38L, ATP11C, ZNF443, ZNF214, RBM12B, SOX4, KDM6A, RP11-231C18.3, UBA3, ZBTB39, PGBD1,
FZD5, PARD6G, ZFP90, AK4P1, PTPRD, LAMA1, COL26A1, MFAP3, RP11-15H20.8, ZBTB40, RELN, HSPA8, MAPK14, FIG4, GTF2E1, TGIF2, RAPGEF6, DCP2, SIRAL1, NEDD1, CDC42, ANGPT2, KRAS, KDM3B, PDS5A,
H2AC7, RBBP9, DCAF12L2, DSC2, TRMT1L, SP8, MYL3, INPP5F, ADAMTS9, PARG, CLDN19, RAB23, EPHA6, ZBTB34, SP3, IGF2R, SKIL, CNTNAP4, KLHL13, ZNF681, ZNF28, DENR, SACM1L, ZNF879, SMLR1,
PLSCR5, HMGCR, NXPH2, BBS9, KPNA1, H4C11, OBI1, ASH2L, TAL2, G3BP2, WDCP, GVINP2, PHF6, ZNF702P, PPP2R3A, PXDN, AGPAT4, GLYATL1P4, TIA1, SORD, ZDHHC20, ZNF816, OR4K8P, SEC24A, DNAJA1
